# globozoospermia

Organism: Mus musculus (genes given as human orthologs)
Source: Harmonizome dataset MPO Gene-Phenotype Associations
Set type: phenotype
Association: gene-phenotype associations from phenotyping studies of knockout mice
Measurement: association by various assays depending on phenotype

Any structural anomaly of the acrosome resulting in a round sperm head. (Human Phenotype Ontology, HP_0012205)

Genes (31):
- ING2 (inhibitor of growth family member 2)
- GMCL1 (germ cell-less 1, spermatogenesis associated)
- JAM3 (junctional adhesion molecule 3)
- CSTF2T (cleavage stimulation factor subunit 2 tau variant)
- TDRD5 (tudor domain containing 5)
- DPCD (deleted in primary ciliary dyskinesia homolog (mouse))
- ZPBP (zona pellucida binding protein)
- VPS54 (VPS54 subunit of GARP complex)
- STYX (serine/threonine/tyrosine interacting protein)
- AGFG1 (ArfGAP with FG repeats 1)
- PMS2 (PMS1 homolog 2, mismatch repair system component)
- M1AP (meiosis 1 associated protein)
- TMF1 (TATA element modulatory factor 1)
- CSNK2A2 (casein kinase 2 alpha 2)
- SIRT1 (sirtuin 1)
- DPY19L2 (dpy-19 like 2)
- KCNJ6 (potassium inwardly rectifying channel subfamily J member 6)
- PPP1CC (protein phosphatase 1 catalytic subunit gamma)
- KMT2E (lysine methyltransferase 2E (inactive))
- CADM1 (cell adhesion molecule 1)
- GOLGA3 (golgin A3)
- PLA2G3 (phospholipase A2 group III)
- KATNB1 (katanin regulatory subunit B1)
- GOPC (golgi associated PDZ and coiled-coil motif containing)
- PICK1 (protein interacting with PRKCA 1)
- AKAP9 (A-kinase anchoring protein 9)
- SEC23IP (SEC23 interacting protein)
- SEPTIN12 (septin 12)
- SPACA1 (sperm acrosome associated 1)
- GBA2 (glucosylceramidase beta 2)
- BRWD1 (bromodomain and WD repeat domain containing 1)

Link: http://www.informatics.jax.org/searches/Phat.cgi?id=MP:0002686
